# chemical compound accumulation: increased (indole-3-acetic acid)

Organism: Saccharomyces cerevisiae S288C
Source: Saccharomyces Genome Database phenotype annotations

Genes whose perturbation gives this phenotype (2):
- FLR1 (Flr1p): null, classical genetics, indole-3-acetic acid (2mM), accumulates significantly higher levels (16.9 mM) of indole-3-acetic acid (IAA) than wt cells (4.9 m PMID:33690632
- YAP1 (DNA-binding transcription factor YAP1): null, classical genetics, indole-3-acetic acid (2mM), accumulates significantly higher levels (7.1 mM) of indole-3-acetic acid (IAA) than wt cells (4.9 mM PMID:33690632

Parent terms: is a chemical compound accumulation: increased
